ZNF343 (zinc finger protein 343)
Homo sapiens, ChEA3 tissue library, prostate

Content: genes co-expressed with the factor in samples of this tissue

Co-expressed genes (300):
TAF1, ZNF112, ZNF543, SPICE1, TLK2, ZNF616, RGPD3, ZNF133, ALMS1, RBM12B, ZNF782, ZNF417, ZNF808, ZNF256, CEP192, ZNF17, ZNF586, PTK2, ERVK3-1, ERCC6, ANKRD17, ZNF551, RBAK, ZNF407, PTPRA,
ZNF441, CHD6, RANBP2, ZNF337, ZNF776, RBM19, MRE11, CEP290, ACTG1P3, ZNF71, RP11-12A20.4, KAT6A, GIGYF2, THOC1, BIRC6, AC026348.1, SETP21, SETD2, ZNF544, PCNT, ZNF23, PLCG1, CEP295, PHF3, PDXDC2P,
STK4, ZNF548, ZNF717, GOT2P1, DIAPH2, BPTF, PAXBP1, KIAA0753, PARG, UBR5, RGPD8, TAOK1, EMSY, PPFIA1, ZNF550, GOLGA4, TCF20, ZNF160, ZFHX4, ZNF549, BIVM-ERCC5, OFD1, RP4-673D20.6, DLG5, RP11-419C5.2,
CDK12, ZNF134, PHF14, EIF4ENIF1, TRIP11, RP11-159D12.5, SETD4, AKAP8L, ZNF197, GOLGB1, CRYBG3, NSD3, PHF20L1, PHKA2, OR7E47P, AGAP1, ZNF671, OSBPL2, CCDC150P1, INVS, NCOR1, RBM4B, BCLAF3, ACP4, SEZ6L,
ZNF491, RBM39, MAPKAPK5, ZFAT, ANKRD30A, RP11-255H23.2, POLR1A, MYT1, BTBD3, SETD5, RBM26, CFAP70, KTN1, DIS3L2, ASAP2, RIMBP2, RALGAPB, AFG2A, HNRNPU, USP47, HERC1, GRID2, ZC3H14, ZNF606, KRTAP5-11,
ANKRD20A4P, TCERG1, ZNF221, TSEN2, CCDC180, PLCB4, SFSWAP, PARGP1, ZNF773, YEATS2, TDRD3, DYNC2H1, PHLPP2, MDN1, CNOT2, ZNF182, USP17L11, BRWD1, WDR19, BOD1L1, BMS1, RBM12, ZNF211, DYRK1A, TMF1,
SLX4IP, SIMC1, ARIH2, MGA, TTC3, TP53BP1, ROCK1, WRN, ATP8A2P1, ZNF638, PSPC1, RBM28, ATRX, OACYLP, ODF2, ZFP62, ZNF304, CHD1, RIF1, ZNF7, ZNF608, TANC2, PEX1, SLC9A7, ZNF224,
ZNF236, NCOA6, ZNF845, CCSER1, RPS6KB1, HELZ, MIS18BP1, ZNF91, ADGRV1, CLOCK, HDAC8, HUWE1, USF3, FGF7, CCDC144BP, ZNF141, AGAP5, RSF1, POLR1HASP, STAG3L5P, HNRNPH1, GHRHR, ZHX3, ATF7IP, ZNF844,
ANKRD36, SBF2, UBTF, RNF148, CEP95, RP11-690C23.4, ZFC3H1, USP7, EIF2AK2, SMARCA4, ZNF418, AGKP1, ZNF805, PCF11, ZNF12, PPP6R3, ZNF525, NPAT, DHX57, KIZ, SPDYE1, RNF138P1, ZNF229, CPLANE1, YLPM1,
TXLNG, ZNF721, LRRC37B, PDXDC1, TMEM161BP1, ZNF629, SMG1P2, ERCC6L2, STK35, LRP5L, RNF20, HOMER2, DDX42, NUP214, NAA25, ZNF449, RP11-195B21.3, TBC1D3B, MAD1L1, PRDM15, H2BC18, BLTP1, AGAP12P, ZFX, POLA1,
JMJD1C, TTC21B, ZNF700, ZNF462, BRWD3, ZKSCAN8, ATP9B, ZNF559-ZNF177, RP11-632K20.7, R3HDM2, PNN, ZBTB1, ZRANB1, TRAPPC9, RP11-546M4.1, CPSF6, ZMYND8, UBXN8, FAM27E3, RLIM, MED13L, UHRF2P1, HERC2P3, CCDC7, B3GAT1,
DDRGK1, ASXL2, MBL2, CCDC9, ZNF841, WDR33, RP11-815J4.6, SCAF8, DDX10, LIMD1, SHPRH, BAZ2B, RNF169, PCLO, RELCH, PHF21A, USP37, KRT18P4, MAGI1, IFT54, TTLL4, SPDYE15, RAB40A, ZNF227, RP3-449O17.1
